H3K9ac_Brain Inferior Temporal Lobe
Homo sapiens, Harmonizome dataset Roadmap Epigenomics Histone Modification Site Profiles

Set type: histone modification site profile
Association: gene-histone modification site profile associations by modification of histone near gene in cell or tissue
Measurement: histone DNA-binding by ChIP-seq

Genes (2160):
GMNC, NUPR1, PCDHB15, SNX27, OIP5, A4GALT, NUDT12, SPSB3, MAGI2, COPB1, SCAMP5, CMAS, RGS17, ZNF875, INIP, RPL36A, ACOT4, PCSK1N, LOC646762, NBAS, ACVR2A, NOVA2, ANKS1B, OLIG2, MZT2B,
MTX3, ARL6, PSMB2, RBM39, MANBAL, STAMBP, CCDC88C, CLN6, CYB5A, MRPS12, CCNE1, DLG5, CLCN5, PPP1R1A, PTGES, MTG2, RAD52, ICA1L, MIR936, LNPK, PCARE, RNGTT, RAP1GAP2, LOC100272217, MARCHF8,
PCDHB4, LRRC1, SNORD45A, ING3, ABHD5, SNORA64, COL4A4, DKK1, LOC100131691, IMPA1, MAGI3, ATP5PO, ARMC8, SNF8, CTTNBP2NL, PLCH1, PCCA, LOC100131564, RAP2C, PRKRIP1, FAM133B, MED13L, LRRFIP2, SPEG, PHF20,
FAM20A, SNTG1, SLC39A8, OAZ3, CISD2, CWF19L2, ELN, P2RX5-TAX1BP3, DDX19A, HAS2, ACTR3, PPP6R3, SNORD100, PAFAH1B3, CSTF2, SNORD51, MRPL45P2, CCDC66, ATRX, BBOF1, LINC00526, NUDT6, ABHD13, BST2, EIF2D,
NDST3, NIT2, PAXBP1-AS1, CTU1, GART, SEPTIN7P2, NUBP1, SHD, MND1, C2orf42, LNX2, KNL1, PKN1, MIR1276, BBS1, EXOC5, PPARG, RRAGA, SKAP2, ADH5, FAHD2B, KCNC3, PPP2R3C, NCOA3, COX18,
SLC38A7, LRGUK, FIGNL1, ADCY2, FERRY3, PROS1, PDIA6, SPCS1, CANX, HENMT1, ERCC6L2, RAN, HOMER3, LOC153684, MXD4, SPPL2A, RBP7, CDCA5, PEG10, SPTSSB, FAM3C, CFAP126, NGLY1, MIR4434, PALMD,
SH3GLB1, PCLO, RPL4, LRRIQ1, RAD54B, CCDC61, RGR, STAG3L4, GINS3, NOSIP, MRGPRF, RAB33A, CIP2A, CSTF1, RBM12B-AS1, COX11, FKBP15, RPL23AP53, SFSWAP, CTDSPL2, LINC00652, COG1, LOC729506, BBS4, LYAR,
FAM50B, DISP1, ATG16L1, ANKRD26, SLC12A2, KDM5A, DNAL4, MED12L, FBXL12, RTL10, CENPO, NUCB1, NSUN5, CCDC28A, FBLL1, SLC6A11, HMGN5, MBNL3, KLHL27, COA1, PRTG, APIP, ADD2, SENP7, DPP3,
SNX6, CHTOP, RPL36A-HNRNPH2, MAP3K14, CACHD1, BMP2, ACTR10, SMIM15, NFIB, NECTIN3-AS1, DCDC1, FYTTD1, PRRC1, ST6GALNAC4, MRRF, EIF2AK2, PVR, GRHL1, FRZB, KIF15, RPL17, GREM1, DHDDS, CEP131, FUBP3,
PHOSPHO2, DLEU1, NUDT5, ADNP, CPNE8, FAM111B, RAB6C, EPSTI1, FAM110A, SPAG5-AS1, ARHGEF3, FIBP, SNHG15, SMIM10, MRPL37, CAMTA1, SARS2, ANAPC1, LHFPL4, FKTN, AQP4, POU6F1, ACER3, IL12A, SLC25A5-AS1,
CAP2, H2BC6, SLC18B1, SLC25A14, BTBD7, PHOSPHO2-KLHL23, POM121C, BGN, LOC100131655, GNAL, CHCHD2, NOL7, NWD2, ESAM, GLO1, GAN, GGT5, NSUN7, SELENOV, CDKL2, SRFBP1, KCNE3, ERGIC3, C8orf44-SGK3, AARSD1,
ARHGEF28, DCHS1, SEC22C, ASPM, IL17RC, INSYN2A, CD276, DNAJC15, NDUFS8, LSM1, JKAMP, MYCBP, RBM43, PMF1-BGLAP, NPFFR1, RPN2, MYORG, RPA1, DNAJC28, LOC283922, CNTLN, DNAJC19, ITGA10, SMG5, COG3,
SCML1, DPP7, LOC643923, SLC52A2, CXCL3, HLCS, SLC16A10, SNRPA1, MIR1287, SERPING1, COX7A2, KIF23, DAW1, DENND4A, GSTO2, BMS1, MED14, POLR2J3, RAET1K, EIF5A2, PMP2, GXYLT1, PTPRT, SLEAR, CCT6A2P,
CXCL2, IL10RB, SNUPN, CHI3L1, DOCK9, GTF2A2, LRRC28, SSH3, CUX1, RNU6ATAC, FBXW8, KIAA1328, MOCS3, ETV5, SNRNP25, ERICH5, GRAMD1C, HAPLN1, BTBD9, ANXA2, CCN2, SRP54, CTR9, EIF3H, COX10,
DDX31, SLC22A4, ATP1A3, GIPC2, FASTKD2, SSB, P4HA1, LIN7C, SLC35F2, NPY5R, HSD3B7, RADX, RIOX2, POLR2K, MAP3K21, DCAF4, LOC400927, RTF2, DDIT4L, MIR1915, PSMG1, GPRC5A, SAYSD1, RHOV, SLC36A4,
PTP4A1, LOC389705, ME3, BCL7B, HSDL2, FGF1, ITGBL1, MOB4, RBM11, H2AC20, EEF1E1, BRWD3, LOC100630923, MIX23, CCDC171, MRPL12, DCTN6, NOP10, LDAH, LRIG2, ELP3, LARP1B, LOC113230, AGO3, EEF1AKMT1,
FAM66B, FAM220A, ST13, AQP3, CACNB4, RBAK, FAM221A, GUSBP5, MSANTD2, ST7-AS1, RSRC1, SETDB1, RAD54L, FLYWCH2, EMC8, RANBP6, LOC648987, SMURF2, P2RX6, DHX30, CDK19, SFXN2, MREG, PDXDC1, GLT8D1,
ATP6V0E2, CLIP1, SLC25A46, PAM, RAI14, GRIP1, RASAL2, AP5M1, NELFA, CFAP52, CLNS1A, ANO10, ATXN7L2, PTBP3, SLC2A10, HDAC6, CCDC124, HSD17B11, HERC1, CXCL5, ITPA, SLC38A9, PDXDC2P, ABHD18, ATP8B2,
LOC100288069, C1orf159, SNRPE, CD320, NFE2L3, C1GALT1C1, HIKESHI, PLAG1, MIR3158-2, AMIGO2, MCAM, GLS, ETFB, PKP2, H3C11, BBS12, HCFC1R1, KIF13A, NICOL1, MTTP, ATP2B4, FAF1, DDX12P, FBLIM1, NPAT,
ERICH6B, CENPC, TASOR, SNORD50A, GLRA4, HTATSF1, PCLAF, CSE1L, SLC67A2, PACRG, LOC100133091, LOC285074, NCOA7, PHF6, ATG10, EZH2, JAK1, RUVBL1, CFAP161, SNX9, EEF1E1-BLOC1S5, DPY19L4, GTF3C2, POMZP3, CEP70,
HEBP2, GPR150, RHCG, HPRT1, PACSIN3, CHRNA5, IFT38, MRPL54, CR1, KLF5, BAHD1, BLVRA, GSTCD, AADAT, GM2A, MTX2, LOC100507217, CDCA8, POC5, CGGBP1, NMT2, SDK1, PUS3, GLMN, FAM168B,
HIPK1, LOC554206, ANGPT1, S100A13, NDUFS6, SLC71A1, NOD2, DZIP1L, FZD9, MT1DP, SLC2A13, RP9, MYOF, HDX, ANKRD19P, CYP4F24P, HSPH1, NOL11, PEPD, ISLR2, ARHGAP11A, COX7A2L, KRIT1, GNAS-AS1, ANKRD36,
CFL1P1, SAV1, GPATCH2, DCAF6, SMIM26, MARVELD2, GBP1, FANCF, LETMD1, ING4, GPR137C, CLXN, ARRDC1, ATRNL1, ICAM1, PRKD1, C12orf42, C1QTNF1, C19orf44, MTRF1, NKRF, PMS2P5, CHMP3, POM121, CRBN,
INTS12, NFATC2, FGF20, ARPC1B, ID3, DEGS1, RAD51C, MAP3K9, ACAP2, PI16, CACNA1E, OTULINL, PSMD9, SMDT1, ACVR1C, OAS2, NYAP2, CCDC3, SNORD46, FAM151B, LOC284632, METTL2B, MTHFS, HPD, CCDC69,
LAMA3, LACTB, MYH7, ABCC4, GABRG1, RWDD1, CEP192, HERC5, MTREX, SLC38A8, PARD3, CXorf58, H1-10, LRP6, GLDC, DNAAF4-CCPG1, HSD11B2, CPEB3, LATS1, HCFC2, STAT6, C11orf65, NAALAD2, RECQL, SCRIB,
ADAMTS16, BABAM1, GLIPR1, MB21D2, ABHD17C, RNF175, DSCC1, IFIT1, SRSF12, SSR2, DDX49, GTF2H1, DPY19L2P2, COQ10B, PPFIA2, LOXL3, MAP3K13, SHISA2, CA13, COPG1, DBNDD1, DET1, COX4I1, LOC100506207, GLB1L2,
RPL36, FREM2, MPZL3, RBM26, KDR, SGPP2, IL13, MIR497, ADIG, LRCH1, IL15, C2orf15, E2F5, CAMK2N2, S100B, MRPL58, LTBP1, MIR3136, RRAGC, PRC1, RPL21P28, SENP1, LRBA, ADGRV1, SORCS3,
L3MBTL1, DOK3, C5orf63, ONECUT1, CARMIL3, GXYLT2, RUNDC1, AURKA, BPGM, ARHGEF25, DLGAP5, GALNTL6, COPE, MT1X, POLDIP2, LOC100499484, COIL, BDNF-AS, LOC220729, SPAG16, CIMAP3, GUSBP4, IGF2R, CCDC175, RAPGEF4,
MRPS16, EXOC1, PTPN14, ARL15, ITGA1, KIAA1143, SENP2, BYSL, AKR1E2, CRIP2, LOC728392, PASK, MIR4498, RPS6KC1, SAP30, CAPS, RPP25, FAM185A, CDC123, SERPINE1, SCN5A, SANBR, PRXL2A, TMEM94, TENT5C,
MTF2, L3HYPDH, ID2, PNO1, IFRD1, PAXIP1, HTR7P1, ADAM9, MRPL45, NSFL1C, KDSR, PRKAA2, CSNK2A2, LCORL, MYO6, BCAS2, DBH, SAR1B, MPI, MARVELD1, MCMDC2, MAP2K2, SPTLC1, GCC2, DNAAF9,
CRHBP, HABP4, FRMD3, LINC00173, SNORD50B, CFAP36, RGPD5, KCNA1, MOB1A, H2BC10, MIR409, DHTKD1, LRP5, MOSPD1, LRP2, ODAD1, PANK3, AQP5, P2RY2, EPHX2, HEXIM2, EFCAB10, ANLN, CHST13, CDK11A,
PAIP2, MMAA, CDH15, SLC31A1, EHD4, PTRHD1, ALKBH3, SEPTIN5, HLX, SH2D4A, CPAP, ARMC1, BNIP1, REL, PRPF18, NOXA1, PIP5K1B, NCAPD3, BCAS3, STARD3NL, INSIG2, DYNC2LI1, NUBPL, SNORA52, MCTP1,
GNPDA2, NDFIP1, CBLL1, SPRED1, OSBPL3, CPNE4, BICRAL, INPP4A, MIR412, GTF2F2, DMAC2L, KIRREL3, ERCC8, NHSL1-AS1, EIF3E, FBXO47, MORN2, SHFL, GATB, ID4, ATP9A, CDCA4, GALM, DDX11L2, RPAP1,
SGTB, NIF3L1, CCDC14, PRXL2B, FBXL6, ERICH3, CELF6, RSBN1L, CFAP221, SLC35E2A, SPAG5, KCNJ4, GPSM2, DGKI, EXO5, RIT1, PXMP2, IMMP1L, MIS18BP1, EXD2, FSTL5, PFKM, RASSF8, KCTD1, PEX11A,
BPNT1, AP2M1, LEFTY2, SHQ1, MTHFR, BEAN1, NME3, SLC19A1, KRABD4, NRIP1, FSTL4, DYNLT3, NMRAL1, CNIH1, APPL1, EPB41L4A, MBTPS1, SMYD4, SMAD6, RNF2, B4GALT6, NCBP2, LINC00486, LOC100379224, SNORA6,
MTERF2, CORO2A, MRGBP, CABCOCO1, MCM3, CD47, CYP7B1, EFNB3, MAGED1, HSD52, SNRPD2, CENPE, ABHD12B, HPS5, FRAS1, EIF3D, CSTF3, PECR, RACGAP1, CDC42EP1, NT5C3A, CCL2, COL13A1, RB1, C3orf80,
DRAXIN, PCCB, MATK, SLC7A2, APPBP2, SSH2, NLN, ADK, MISO1, PSTK, ARL3, POPDC3, CAAP1, ST7-OT4, PRPF3, PMF1, PLCB4, ARMC3, ATF6, BRCC3, DCP1B, FARSB, SRBD1, DACH2, DTNBP1,
NANOS1, BRCA1, MMS22L, H2BC12, DMXL1, AKAP9, FLJ33534, SEPTIN10, NDUFA9, LCLAT1, RNF111, MVB12A, ARMC2, ACTL6B, HAR1B, SLC9A8, CHM, ALOXE3, H3C7, CDC37L1, HERC6, RALYL, GALE, CRLS1, DHRS4L1,
H1-2, HS3ST2, OBI1, CC2D2B, SON, HEBP1, COMMD3-BMI1, SNU13, PLD1, ICAM5, ARL1, ARHGAP42, RBMX2, RBM8A, SPIN2B, SOCS5, KLHL33, NDUFV3, DDI2, PRPF8, BTN2A2, EEF1D, AP3B2, H3C3, FRRS1L,
ANKRD28, POLR3K, MELTF, BEST4, GREM2, DENND10P1, MELK, FAM86FP, RABL3, RELL1, CCNYL1, MATN3, MIR4762, ANKLE1, COL6A4P1, RPS2P32, HDAC2, SCAP, ATP6V0E1, CFAP92, FGF8, ACTR6, MAOA, INPP4B, ADAMTS3,
MIR4482, MRPS27, LOC375196, RYK, PCSK4, RIPOR2, GTF3C4, PDSS1, GORAB, CDK8, PRR5L, SLC25A40, RPL10, OLMALINC, PILRB, MPV17L, PRDM10, CDIN1, MIR34B, RNF43, AK9, LOC647323, NDUFB11, GAS7, XTBD1,
DCUN1D3, FANCE, PEAK3, NSMCE4A, RAB27B, FAM120AOS, PSPC1, NPM2, MALT1, ALKAL2, HNRNPLL, DNAJC24, KDM2A, ATP6V0C, HGF, LINC00339, SENP6, GPBP1L1, NDUFAF2, JMJD1C, MDH1B, CAMK1D, SNCAIP, FHOD3, LGALS9,
NELL1, DDX59, MTIF2, PROCR, MED6, MIR1231, CRYBA1, ADAMTS5, SAMD9, KCNT2, MPHOSPH8, POLD3, NAA20, HYDIN, CYB5B, RBAK-RBAKDN, DHFR, DRC11, DDX50, BLM, MIR3677, RMI2, MIR3158-1, RTCB, DDX60L,
RAP1GDS1, WASHC2C, RBM33, MIR4426, MRPL9, LOC286059, ATM, MTFR1, SNORA5B, AP4S1, ANKRA2, ACOX1, HSPA6, RUNDC3B, CUL9, CCNI, H4C3, SCML2, LOC100129620, PDE3A, DNAH9, FBLN5, PTER, CALY, GPR68,
RHOT1, COMMD3, GOPC, CA3, POLR1D, DPYSL3, SLC35B3, IWS1, GREB1L, LOC730102, MIR601, PLPPR5, CCNJL, NR2F6, HSD17B7, CFAP263, RPL26L1, CIDEB, FCHO2, MED20, HRH2, PPM1J, ROCK2, MDK, NEK9,
FAM89A, PPP1R42, SNX24, NUDC, IFI30, MAN2B2, ACOT7, RBSN, NAA15, SLC25A24, NHLRC1, DNAJC21, ANKRD44, ADAMTS19, COPZ1, BRIP1, WASHC3, GAREM1, INGX, MTFR2, MEIG1, NEK5, MROH8, PTCD2, NKX3-1,
PRPS1, PLA2R1, NEIL3, NPAS2, PIGK, CACNA1F, RNF180, IDI2-AS1, EBP, RABIF, NEXN, CHURC1, NAA16, COMTD1, NDUFAF1, AGBL2, CWC15, MKS1, LIME1, PGCKA1, ATP5MJ, PARD6B, AGTRAP, CRYGD, NUDT9,
KDM4D, CFAP46, CD34, SLC9A7P1, CR2, PALS2, KDELR1, DLC1, DOC2B, EBF2, CDC42SE2, B3GALNT2, LCMT2, MMRN2, OMG, CSMD2, LOC100499489, SLC38A6, SLC35B1, SH3BGRL3, COL4A3, ARFIP1, ARPC1A, ATP9B, LPCAT4,
RPS6KA5, CASC15, CACUL1, LIG1, ALOX5, LINC00265, CASP4, MIR4755, FERMT2, BIK, NKAPL, AMOT, MPC1, NUDT16L2P, DDX60, SLC8A2, POLE, APLP2, CLYBL, CDK5RAP3, SPATA32, FGF18, HPDL, FAM184A, GPRASP1,
RAD21L1, AMIGO3, FBXO25, LOC100289361, AP2A2, CLGN, LINC00473, SNX29, LOC441242, APEH, CTSC, KIF16B, CYFIP1, DHX57, FAM86DP, SLC35A5, ADAM32, HDGF, TMEM267, EIF2S3, AP5Z1, NDUFB7, HACD1, BTBD8, NFXL1,
MAGEH1, GRB10, CAV2, ARHGAP33, ALDH5A1, MRPS17, CTNND2, FOXH1, HJURP, EGFEM1P, HEXIM1, PROCA1, EFCAB13, FPGT, LYRM1, BMAL2, PIGH, PIN4, CCDC180, MTA3, PCOLCE2, COL23A1, METRN, SPAST, ST3GAL6,
CDK11B, PPDPF, PAQR5, OTUD4, SLC19A3, RARRES1, MED7, FHIP2B, PER3, ADGRG6, NIT1, SCAMP3, DPH6, MAP4, GSTK1, CA8, LOC283731, POU2F2, ABI1, KMT2C, FRMD4B, ATAD1, LRRC20, RBCK1, LOC100507462,
CTXN2, EVA1C, MEX3B, BARD1, RERG, SLC9B1, NTPCR, MAN2A2, RWDD4, C4orf36, KDM7A, ANXA5, ARID5B, LOC100288846, DEDD2, PWWP2A, NUDT13, SDHAP2, MRPS18C, SDHAP1, LINC00320, KREMEN1, NDC1, OTX1, FBXO45,
HES6, NBR2, CMAHP, NUSAP1, CYP2E1, DYM, ANXA7, FBXL5, BCRP2, DFFA, KATNAL2, RNF135, DNAH1, ECD, CARD19, LOC100287944, DCAF17, CA5B, ISOC1, PSG10P, BOC, NUDT8, RUBCN, NECAB2, CAPZA2,
SCN8A, AMDHD1, YJU2, PPM1G, NDUFA2, MIR3655, METTL1, CD99L2, IMPA2, C8orf44, ABCC8, LEO1, MIR1258, ATOH7, PDCD2, ALG2, PLCB1, CKAP5, SNORA44, GRIK5, RSPH4A, SSR4, PTGR1, HMSD, ITIH5,
GMNN, IFTAP, HMGCL, ATAD3B, ANKRD27, MED31, PSTPIP2, RNF13, SPP1, GLRX2, PMAIP1, GNB1L, AP3M1, SIRAL2, GOLGA1, RCOR1, ALMS1, PDGFRL, GPR27, GAB2, DPY30, GK, SEC13, SLC26A2, CCDC43,
CCDC170, LOC100505622, ACTR2, ATXN7L1, RPL36AL, IRF1, HEMK2, ADI1, SLC60A1, PPIL3, IRAK4, SRGN, SKA1, IK, QTGAL, EPC2, PACSIN1, LOC728819, IDH3A, NUP42, RNF40, ATP5PF, LYPLAL1, KIFAP3, MAGEE1,
CIMIP6, PDE10A, PDZD11, MDGA2, PDSS2, KPNA3, DAAM1, PIK3AP1, KY, HS2ST1, MAD2L1, ABRACL, LOC100134868, APOL6, L2HGDH, MIR1915HG, TMT1B, RAB37, AMOTL1, PEX7, RIOX1, NAP1L3, SERPINI1, DUT, MYEF2,
ANKRD45, DBF4B, ABCB7, KHDC1, MPHOSPH6, HELQ, CFAP57, OLA1, MTO1, RMND1, HILPDA, CARMIL1, RPA2, PLA1A, PXYLP1, PLAT, MYO10, CERS5, MTARC1, MTMR8, SNAI3, RFESD, BEX2, SLF2, GADD45G,
SGPP1, IGSF9, AKAP5, SPIRE2, ST3GAL5, BCO1, PRDM10-DT, MACROD1, GTF3C6, INPP5A, MGC72080, ATP1B3, COPS8, AAGAB, RALBP1, LIN9, MRTFA, MIR4785, DRC1, CHCHD3, GJC3, MRPL21, SPC24, PCNX2, SLC25A16,
PLAC9, APOOL, NARS1, PPP1R7, PM20D2, SERTAD2, ALDH3B1, HYCC1, LOC100268168, HTR5A, KLF4, PLXDC2, SEC61B, OSBPL1A, MTMR11, CLIC4, FOXD2, CDADC1, SMIM20, C12orf75, HIGD2B, MIR1284, EEF2KMT, IQCH, PON2,
EFNA3, COMMD1, P2RX5, RAB20, ATP6AP2, CCPG1, CDK1, ETFA, PDRG1, ADPRH, EVC2, PARP4, CFAP69, COMMD4, LOC440700, DNAAF11, CIT, NIPAL2, SMIM8, SIK1, RMND5A, SPDL1, DYNLL1, FAM86EP, ALK,
KIF26B, ARHGEF10L, SCFD1, AIFM2, HMGN3, SPEN-AS1, CABIN1, EXOSC10, NAA60, RBBP7, DIRAS2, CENATAC, ERLIN2, MLF1, RPRD2, KCNH7, EIF4EBP3, MYRIP, HRAS, ACP6, LOC100288974, SNRPC, GPR39, CRELD1, SCN1B,
KLHL42, DPM1, PARP11, SLC35F5, MRPL16, NHSL3, MRPL3, PGM2L1, MEMO1, AGBL4, OXSM, LRP10, PRELID2, EMX2OS, ERI3, RPL24, RSPO3, SBDSP1, GLI3, BCKDHB, IGLON5, MAPK1IP1L, PPP4R3B, RNLS, PPP2R5D,
C1D, LINC01621, RAMAC, KCNA4, RFC5, PUS7L, KANK1, RTF1, OSTC, NDEL1, GMEB2, SNX25, MZT2A, CES5A, GID8, GLRB, H2AC16, RAB3C, HSF2BP, RANBP9, SNORD57, SHPRH, SELENOI, NOPCHAP1, KCNN2,
STARD4, GLRX5, SNX1, RGS7, ITGB3, SLC30A7, HCG25, SCNN1G, ASPRV1, SEC24A, BMPR1A, MFN1, SGIP1, EBAG9, C1QTNF4, PPP3R1, BTN3A3, CCDC7, LOC646938, FAM66C, ECRG4, PRPF39, RPL17-C18orf32, L3MBTL2, PCMT1,
FBXO42, CNTF, RPL23AP7, RPL37, GPR161, NR4A3, FAM47E-STBD1, POLQ, LENG9, CWC22, SH3RF2, MED23, FBXL19, EBNA1BP2, SOWAHC, GPHRA, KCNH8, POGLUT3, ASIC2, CTXN1, AIG1, PIGB, PPP1CB, FOXK1, SLC9A6,
PPP1R36, BLOC1S3, LOC284648, PSMD7, ENTPD7, RNF122, COL4A1, CEP57, POLI, GRM8, MAN1A2, SEPHS1, ELP4, LTV1, CPLANE2, EMBP1, GTF2H2C_2, OGT, IL13RA1, MAK16, CFAP20DC, CETN4P, CMC4, PALM2AKAP2, RABL2A,
HDAC1, PART1, SFR1, CD2AP, LOC100270746, HSPA13, MIR4792, NLRP14, NIPA2, CENPH, NUDT7, MARCHF3, DENND10, NAA38, ASH1L, HMGCR, KDM1B, CCDC146, CD40, DPY19L2P4, SAP130, PRRC2C, KIF27, H2AC11, ALDH9A1,
EDA2R, H2BC11, PPWD1, LRIF1, HCG4, DRAM1, ATP7B, GMFB, MTMR9, BAZ2B, CENPK, CCNB1, DZIP3, FAM171A1, INO80, RAPGEF3, RTKN2, ELAVL3, FAM86C1P, ALDH16A1, CYB561A3, PHF10, LHFPL1, LOC100270804, ANKRD29,
LOC441666, RNF169, CEP162, FAM117A, NAA30, SLC25A15, H4C1, SPIN3, ABHD3, BMPR1B, BICD1, SETBP1, KPTN, RFC2, ECH1, SH3BGRL, COX5B, DNAJC12, KALRN, ENOX1, STMP1, PPM1E, GRIN3A, ENAH, PSMB5,
HPSE, PRIM2, SOX9, MIR4312, ARID4A, TSLIG3C, MIR933, RFC1, HCG18, RABGAP1L, R3HCC1L, IFIH1, GLRA3, COL4A6, PLIN2, ME2, EIF4A3, FAM135A, DRD1, ERMP1, LEKR1, RAB29, C19orf48P, CFAP206, MIR2110,
DHX29, MTCP1, PTPA, PRKAB1, FAF2, EEF1AKMT3, CTDP1, RFTN2, PLGRKT, HOPX, CIMAP1C, PCGF3, PDP2, MVD, RFK, NR1H2, SLC20A2, HAUS6, LOC645513, LOC286189, APOA1, CFAP210, R3HDM4, MMP24, MYCNOS,
NSDHL, DMAC2, PRKCH, SLC16A2, RPL39, LINC01630, ASAH2B, LRRK2, DCTPP1, NELFB, CYRIB, BCDIN3D, FUNDC2, MIR34C, SLC12A8, COA4, HELB, STAC2, GOLPH3L, CYB5R1, NGDN, EIF4E3, KCNMB4, CATSPERG, HMOX2,
FADS6, FOXP4, MICAL1, ITSN2, GGN, LOC100131347, EIF2B3, MTCH2, EMP1, JOSD2, PRKCA, GTF2E1, LOC100289650, C3orf52, PCDHAC1, ADAM17, RRP7A, ECI1, PALM, SLC29A2, RBM10, MIR4281, CDR2, IER5, CYB5R5,
PRXL2C, APOO, SNX14, CNST, C3orf38, ANKMY2, KDM4C, DDX11, KIF7, VIRMA, CELSR3, CSRP2, ECI2, METAP1, MCM10, ERO1B, SMAGP, KRABD1, MESP2, NOC2L, HELZ2, EIF2AK1, LOC728024, FAM86C2P, PHACTR3,
FBXO48, RPRM, SHLD1, LOC100132891, MNS1, MSH2, PRSS35, POLA2, COX17, ASPHD1, PLAU, RCOR3, DYNLRB2, PLEKHG1, GOLT1B, SLC35G1, CMTR2, ACBD5, LOC344967, LURAP1L, LSM5, NOL3, DTWD2, SPOP, NT5M,
SSRP1, COL4A2, MIR4453HG, COG7, DERA, LYSMD3, PARP14, FIG4, PARS2, CACNA2D3, PODN, ABRAXAS1, GARS1, DIPK1B, FAM161B, ST3GAL4, MTMR1, C8orf33, SPTSSA, FER1L5, CHFR, MFSD2B, LUZP2, RRN3, BTN2A3P,
DLX5, NLRP1, SFI1, AASDHPPT, CDK16, SNORA38, SREK1IP1, HFM1, FAM110C, SLC25A17, SNORD22, BEND3, CNOT10, PARPBP, DIS3L, CREG2, GDF5, GALNT12, PTPMT1, FPGT-TNNI3K, SARAF, ABL2, LINS1, SPATA7, DLEU7,
NDUFA12, SNORD67, STAG3L2, OFD1, ST8SIA1, LPIN1, MRPL44, DRAM2, CHST2, FAM201A, SLC25A21, MARCHF5, CCDC169, RWDD2A, ANKRD36B, METTL22, HACE1, CETN2, CHD9, LRRIQ3, GEMIN6, IARS1, FBXL2, CBY1, COPS6,
CCDC152, PDCD6, SEPTIN7P9, FZD2, SF3B5, ACER2, ELMO1, RBMS3, DUSP4, SNX32, PCGF6, RIC3, ST20, FERMT3, GAL3ST3, COL21A1, PFDN2, LOC100505715, ADAMTS1, PIR, CCNG2, ATAD3A, CNR1, SNORD75, MIR152,
CILK1, NUDT15, BCL2L12, EPS15, MIER3, RPL7L1, H2AC8, NDNF, LEPROTL1, HLTF, GNB2, GINM1, CDKN2B, IDH3G, RGS9BP, DHDH, HACD2, EPB41L5, KIAA1217, PLBD1, RIC1, CPS1-IT1, CEP41, NOD1, ACHE,
FAM184B, MIR369, LMF2, GRSF1, GIPC1, PLXNC1, COX16, GADD45B, MOXD1, SETMAR, ERCC6L2-AS1, MAPDA, NIPAL1, C5orf24, ENPP1, FAS-AS1, RPL39L, HCG11, LOC100289561, CHURC1-FNTB, F5, ERI2, SFRP2, FAM227B, DRG1,
HIBCH, CNOT4, CCDC169-SOHLH2, ANAPC4, NIPSNAP1, CAMK2B, ROPN1L, FZD7, DOK4, CCDC134, ART5, ANKIB1, BRMS1L, SAMD5, RAD51AP1, CHRAC1, LINC01600, SART1, RPL21, ODAD2, CHMP2B, LOC100507053, KPNA6, ACSF2, LIG4,
ATAD2, GALNT14, RAB11A, CCNA1, RBFOX2, MIR614, SPATA4, VCF2, CHN2, CIMIP5, CLN5, LINC00240, BTN3A2, ABT1, SNORD74, ACO1, DMRTA1, MDM4, FAM149B1, ATP5F1A, CCDC144BP, AKR7A2, NCOR1, DNAJC1, OSGEPL1,
MICU2, IRAK1BP1, HMCN1, FAM229B, SSTR2, CEBPB, GDAP1, SLC10A7, KIF4A, SPAG6, SFRP5, RBM34, GTF2H2C, SCUBE2, C5orf52, SFTPC, BUB1B, FBXO3, SELENOH, PIMREG, ERI1, CBLN1, OSMR, CCDC77, GHR,
EIF5B, H2BC8, ADAMTS6, AGPAT5, RAB3GAP1, SNRNP48, FNBP1L, EPM2A, SP110, SCN9A
